# SNW1

Organism: Homo sapiens
Source: Harmonizome dataset Pathway Commons Protein-Protein Interactions
Set type: interacting protein
Association: protein-protein associations from low-throughput or high-throughput protein-protein interaction data
Measurement: association by data aggregation

SNW domain containing 1. This gene, a member of the SNW gene family, encodes a coactivator that enhances transcription from some Pol II promoters. This coactivator can bind to the ligand-binding domain of the vitamin D receptor and to retinoid receptors to enhance vitamin D-, retinoic acid-, estrogen-, and glucocorticoid-mediated gene expression. It can also function as a splicing factor by interacting with poly(A)-binding protein 2 to directly control the expression of muscle-specific genes at the transcriptional level. Finally, the protein may be involved in oncogenesis since it interacts with a region of SKI oncoproteins that is required for transforming activity. [provided by RefSeq, Jul 2008] (NCBI Entrez Gene Database, 22938)

Genes (1052):
AAR2 AASDHPPT ABCF1 ABCF2 ABCF3 ABLIM3 ACIN1 ACTB ACTL6A ACTN2 ACTR1A ACTR2 ADD3 ADNP AFG2A AFG2B AGPS AHNAK AIFM1 AKAP8 AKAP8L ALG3 ALYREF ANAPC1 ANAPC2
ANAPC7 ANLN ANXA11 ANXA7 AP1B1 AP3B1 APBB1IP API5 AQR ARAP1 ARCN1 ARF4 ARF5 ARFGEF2 ARFIP1 ARGLU1 ARHGEF1 ARHGEF2 ARHGEF6 ARHGEF7 ARID1A ASCC2 ATAD2 ATG13 ATG2B
ATM ATP2A3 ATR ATRX ATXN2L AURKA AURKB BABAM1 BAG2 BAZ1A BAZ1B BCAS2 BCL7C BCLAF1 BDH1 BID BLM BMI1 BRD2 BRD4 BRD7 BRD8 BRIX1 BTAF1 BUB1
BUB1B BUB3 BUD13 BZW1 BZW2 C1orf116 C9orf78 CAD CALU CAMK2G CAND1 CAPG CAPZA1 CARD10 CASC3 CCDC12 CCDC9 CCNB1 CCNT1 CCT2 CCT3 CCT4 CCT5 CCT6A CCT7
CCT8 CD2BP2 CDC16 CDC20 CDC23 CDC27 CDC37 CDC40 CDC5L CDC73 CDK1 CDK11A CDK12 CDK2 CDK3 CDK9 CDKN2AIP CEBPZ CHD1L CHD3 CHD4 CHD7 CHD8 CHEK1 CHERP
CHTOP CILK1 CIRSR CKAP4 CKAP5 CLASP1 CLINT1 CLNS1A CLP1 CLPB CNOT1 CNOT10 CNOT12 CNOT3 COPA COPB1 COPB2 COPG1 COPG2 COPS3 COPS5 COPS6 CPNE3 CPSF1 CPSF2
CPSF3 CPSF4 CPSF7 CPT1A CREB1 CRNKL1 CSE1L CSK CSNK1D CSTF3 CTNNA1 CTNNB1 CTNNBL1 CTNND1 CTTN CUL1 CUL2 CUL3 CWC15 CWC22 CWC27 DAXX DBN1 DCAF7 DCTN1
DCTN2 DDB1 DDX1 DDX17 DDX19A DDX19B DDX20 DDX21 DDX23 DDX27 DDX39A DDX39B DDX3X DDX41 DDX42 DDX46 DDX47 DDX5 DDX51 DDX6 DEPDC7 DGKA DHX15 DHX35 DHX38
DHX8 DHX9 DIAPH1 DIAPH3 DICER1 DIDO1 DKC1 DMAP1 DNAJA1 DNAJA2 DNAJA3 DNAJB11 DNAJB2 DNAJB6 DNAJC13 DNM1L DNM2 DNTTIP2 DOCK1 DOCK2 DOCK5 DOCK8 DOCK9 DPF2 DRG1
DSP DTX3L DTYMK DYNC1H1 DYNC1LI1 DYNC1LI2 DYRK1A DYRK1B EAPP EBNA1BP2 ECD ECT2 EDC4 EEF1A1 EEF1G EEFSEC EFTUD2 EHD1 EHD4 EHMT1 EIF2B4 EIF2D EIF2S1 EIF2S2 EIF2S3
EIF3B EIF3E EIF3G EIF3H EIF3I EIF3L EIF4A1 EIF4A2 EIF4A3 EIF4G2 EIF5B ELAVL1 ELF2 ELP1 ENAH EP300 EPB41L3 EPB41L5 EPPK1 EPS8L2 ERAL1 ERBIN ERCC1 ERCC6L ERH
ERLIN2 ESR1 ETF1 ETV5 ETV6 EWSR1 EXOC1 EXOC2 EXOC3 EXOC4 EXOC5 EXOC7 EXOSC10 EXOSC6 EXOSC9 FAF1 FANCD2 FANCI FASN FEN1 FERMT1 FHOD1 FIP1L1 FLNA FMR1
FOXN3 FUBP1 FUS FYTTD1 G3BP2 GAPDH GATAD2A GATAD2B GCFC2 GCN1 GEMIN2 GEMIN4 GEMIN6 GFPT1 GLDC GLRX3 GMPS GNA14 GNAS GNB3 GOLGB1 GPS2 GSDME GSPT1 GTF2I
GTF3C1 GTF3C2 GTF3C3 GTF3C4 GTF3C5 GTPBP1 GTPBP4 GULP1 H1-10 H1-2 H2AC1 H2AC7 H2BC7 H3-4 H3C2 H4C6 HACD3 HAUS7 HBS1L HDAC1 HDAC11 HDAC2 HDLBP HEATR1 HECW2
HELLS HHIP HIC2 HIP1R HIRA HJURP HLTF HNF4A HNRNPA0 HNRNPA1 HNRNPA2B1 HNRNPA3 HNRNPAB HNRNPC HNRNPD HNRNPF HNRNPH1 HNRNPH2 HNRNPK HNRNPM HNRNPR HNRNPU HOMER1 HOMER3 HSD17B12
HSP90AA1 HSP90AB1 HSP90B1 HSPA12A HSPA1B HSPA5 HSPA6 HSPA8 HSPB1 HSPD1 HTATSF1 HUWE1 IGF2BP3 IK IKBKG IKZF1 ILF2 ILF3 ILK INTS1 INTS12 INTS13 INTS3 INTS6 INTS8
IPO5 IPO7 IPO9 IQGAP1 IQSEC1 IRS1 ISY1 ITGB4 ITPK1 JCAD JDP2 JUP KANSL1 KDM1A KHDRBS1 KIF11 KIF21A KIF27 KIF2C KIF4A KIFBP KLF5 KMT2A KMT2D KNL1
KPNA1 KPNA2 KPNB1 KRT1 KRT14 KRT16 KRT9 KTI12 LAD1 LARP7 LAS1L LDLRAP1 LEMD3 LENG9 LIMA1 LIMS1 LMNA LMNB1 LMNB2 LMO7 LNX1 LRCH1 LRP2BP LRRC1 LRRC40
LRRC47 LRWD1 LSM4 LSR LUC7L2 LYN LZTS2 MACF1 MAD1L1 MAGEA1 MAGED2 MAGEE2 MAGOH MAGOHB MAIP1 MAP2K2 MAP2K3 MAP2K4 MAP2K7 MAP7 MAPK1 MAPK3 MAPK6 MARK2 MARVELD2
MATR3 MBD3 MCCC2 MCM2 MCM4 MCM6 MCM7 MDN1 MED12 MED12L MED16 MED4 MELK MEN1 METTL13 MFAP1 MFN2 MIOS MLF2 MLH1 MLKL MORF4L1 MORF4L2 MPP2 MRE11
MSH2 MSH6 MTA2 MTA3 MTCH1 MTREX MVP MYBBP1A MYC MYCBP2 MYH9 MYO15B MYO1C MYOD1 NAA38 NACC1 NAT10 NBN NCAPD2 NCAPG NCAPH NCDN NCOA1 NCOA2 NCOR1
NCOR2 NDC80 NDUFA10 NELFB NELFCD NF1 NFIC NFKB2 NHERF2 NIBAN2 NIPBL NOLC1 NONO NOP2 NOP56 NOTCH1 NOTCH3 NPM1 NR0B1 NR0B2 NR2C2 NR2F2 NR2F6 NRF1 NRG1
NSF NSUN5 NUCLEOLIN NUDC NUDT21 NUF2 NUP107 NUP133 NUP153 NUP155 NUP37 NUP85 NUP88 NUP93 NUP98 OBI1 OBSL1 OCLN OLA1 ONECUT1 OPA1 ORC2 ORC3 OXSR1 PABPC1
PABPN1 PAK1 PAK4 PARP1 PARP4 PARVA PARVB PAXBP1 PAXIP1 PBRM1 PCBD2 PCBP1 PCBP2 PCF11 PCID2 PCNT PDCD11 PDCD6IP PDLIM7 PELO PELP1 PES1 PFKL PFKM PFKP
PGAM5 PGR PHGDH PHIP PICALM PIK3R4 PJA1 PKN2 PKP2 PKP3 PLEC PLK1 PLRG1 PML PNN POGZ POLD1 POLE POLR1C POLR2A POLR2B POLR2E POLR3D POLR3E PPAN
PPFIA1 PPIE PPIH PPIL1 PPM1D PPP1CA PPP1R12A PPP2R1A PPP2R1B PPP2R2D PPP5C PPP6R1 PPP6R3 PRCC PRKAA1 PRKAA2 PRKAB1 PRKAB2 PRKAG1 PRKAG2 PRKCD PRKDC PRMT1 PRP4K PRPF19
PRPF3 PRPF31 PRPF40A PRPF6 PRPF8 PSMC1 PSMC2 PSMC3 PSMC4 PSMC5 PSMC6 PSMD1 PSMD11 PSMD12 PSMD13 PSMD2 PSMD3 PSPC1 PSTPIP2 PTBP1 PTBP2 PTBP3 PTPN6 PUF60 PUM1
PUM2 PURA PWP1 PYCR3 PYM1 RAB11FIP5 RACGAP1 RAD18 RAD21 RAD50 RAE1 RALY RANBP2 RANGAP1 RARA RAVER1 RB1 RB1CC1 RBBP4 RBBP5 RBBP7 RBL1 RBL2 RBM10 RBM12B-AS1
RBM14 RBM15 RBM17 RBM22 RBM28 RBM34 RBM39 RBM4 RBM45 RBM7 RBM8A RBMX RBPJ RCN1 RCN2 RCOR1 RCOR2 RFC2 RFC3 RFC4 RFC5 RFX1 RFX5 RGS7 RIF1
RIN1 RING1 RIOK1 RNF130 RNF17 RNF2 RNF32-DT RNPS1 ROCK2 RPL10 RPL12 RPL13 RPL13A RPL15 RPL17 RPL18 RPL19 RPL21 RPL22 RPL23A RPL24 RPL26 RPL26L1 RPL28 RPL3
RPL31 RPL36 RPL4 RPL6 RPL7 RPL7A RPL8 RPLP0 RPS11 RPS13 RPS14 RPS18 RPS19 RPS24 RPS25 RPS3 RPS6 RPS6KA4 RPS6KB2 RPS8 RPS9 RRP12 RSRC1 RSRC2 RTCB
RUNX1 RUVBL1 RUVBL2 RXRA RXRB SAAL1 SACK1G SAP18 SART1 SCAF1 SCAF8 SCRIB SCYL2 SDAD1 SEC16A SEC23A SEC23B SEC24C SEC31B SEH1L SENP3 SEPTIN7 SEPTIN9 SETX SF3A1
SF3A2 SF3A3 SF3B1 SF3B2 SF3B3 SF3B4 SFI1 SFPQ SHC1 SHOC2 SHROOM3 SIK3 SIN3A SIPA1L1 SIRT1 SIRT7 SKI SKIL SLC25A12 SLC25A3 SLC25A42 SLC25A5 SLC25A6 SMAD2 SMAD3
SMAD4 SMARCA2 SMARCA5 SMARCAD1 SMARCB1 SMARCC1 SMARCC2 SMARCD1 SMARCE1 SMC1A SMC2 SMC3 SMC4 SMCHD1 SMN2 SMURF2 SNAPC4 SND1 SNIP1 SNRNP200 SNRNP27 SNRNP40 SNRNP70 SNRPA SNRPA1
SNRPB SNRPB2 SNRPD1 SNRPD2 SNRPD3 SNRPE SNRPG SNTB2 SNU13 SNUPN SNX12 SNX2 SON SPEN SPTAN1 SPTBN1 SQOR SQSTM1 SRC SREK1 SRP19 SRP54 SRP68 SRP72 SRRM1
SRRM2 SRSF1 SRSF10 SRSF11 SRSF12 SRSF2 SRSF3 SRSF4 SRSF5 SRSF6 SRSF7 SRSF8 SRSF9 SSBP3 SSUH2 ST6GAL2 STAB1 STAG1 STAG2 STAT3 STEEP1 STK24 STT3B SUGT1 SUMO1
SUPT16H SUPV3L1 SUZ12 SYF2 SYMPK SYNCRIP SYNE2 TACC3 TADA2A TAF12 TAF15 TAF5L TAF9 TANC2 TAOK1 TARDBP TBL1XR1 TCEA2 TCP1 TFIP11 THAP1 THOC1 THOC2 THRAP3 TIAL1
TLN1 TLN2 TMOD3 TMPO TNFAIP2 TNNT1 TNPO1 TOP1 TOX4 TP53 TPR TPX2 TRA2A TRA2B TRAP1 TRIM15 TRIM21 TRIM28 TRIP12 TRIP13 TRMT1L TRRAP TRUB1 TSG101 TSSC4
TTC14 TTC27 TTC7A TTF2 TTK TUBA1B TUBA1C TUBA3E TUBA4A TUBB TUBB1 TUBB3 TUBB4A TUBB4B TUBG1 TUBGCP2 TUBGCP3 TUBGCP4 TUFM TWF1 U2AF1 U2AF2 U2SURP UBA5 UBC
UBE2M UBE2N UBE2Q1 UBE2S UBL4A UBN1 UBR5 UCHL5 ULK2 UMPS UNC45A UPF1 UPF2 USO1 USP10 USP24 USP39 USP48 USP7 UTP14A UTP18 UTP4 UTP6 VASP VAV2
VDR VIM VPS33A VPS33B VPS36 VPS51 VRK1 WAPL WDR18 WDR26 WDR33 WDR36 WDR43 WDR5 WDR6 WDR74 WIZ WRNIP1 WWP2 XAB2 XPO5 XPO6 XRCC6 XRN2 YBX1
YBX2 YBX3 YEATS4 YLPM1 YTHDC1 YTHDC2 YTHDF2 YWHAE YWHAH YY1 ZBTB7C ZC3H11A ZC3H13 ZC3H14 ZC3H18 ZC3HC1 ZDHHC17 ZFR ZFYVE9 ZMAT3 ZMYM2 ZNF185 ZNF326 ZNF638 ZNF830
ZNHIT2 ZSCAN1

Link: http://www.ncbi.nlm.nih.gov/gene/22938
